Organism: Xenopus laevis
Source: Xenbase phenotype annotations

Genes whose perturbation gives this phenotype (3):
- prickle3.L (prickle homolog 3 L homeolog): morpholino injection PMID:27062996
- wtip.L (WT1 interacting protein L homeolog): morpholino injection PMID:27062996
- wtip.S (WT1 interacting protein S homeolog): morpholino injection PMID:27062996

Phenotype: decreased size of the cilium
An abnormal reduction in the size of the cilium.
Identifier: XPO:0128799
Synonyms: abnormally small cilium
